Organism: Homo sapiens
Source: Enrichr library PFOCR Pathways 2023
Set type: genes read from a pathway figure of a published paper
Resource: https://pfocr.wikipathways.org/

Genes (12):
NODAL, FST, SMAD6, TNF, SMAD7, E2F4, LTBP1, BAMBI, SMAD4, IFNG, SP1, BMPR2

Set: PMC5861487 F3
Study: PMC5861487
